microRNA set: FAT2
Species: Homo sapiens
Database: miEAA, miRTarBase mature

microRNAs (7):
- hsa-miR-16-5p
- hsa-miR-183-5p
- hsa-miR-548b-3p
- hsa-miR-421
- hsa-miR-17-3p
- hsa-miR-10a-5p
- hsa-miR-542-5p
